childhood-onset dystonia with optic atrophy and basal ganglia abnormalities
Xenopus laevis, Alliance of Genome Resources disease annotations

A dystonia that is characterized by characterized by onset of involuntary movements in the first decade of life and that has material basis in homozygous or compound heterozygous mutation in the MECR gene on chromosome 1p35. Optic atrophy develops around the same time or slightly later.

Identifier: DOID:0081419
Synonyms: DYSTONIA 29, CHILDHOOD-ONSET; DYT29; DYTOABG; MECR-related neurologic disorder; MEPAN syndrome; mitochondrial enoyl CoA reductase protein-associated neurodegeneration
Parent terms: is a autosomal recessive disease; is a dystonia; is a optic atrophy; is a basal ganglia disease
Evidence codes: IEA electronic annotation

Associated genes (2):
- mecr.L (mitochondrial trans-2-enoyl-CoA reductase L homeolog): implicated via orthology, IEA based on MECR (Hsa)
- mecr.S (mitochondrial trans-2-enoyl-CoA reductase S homeolog): implicated via orthology, IEA based on MECR (Hsa)
